myristoylated
Homo sapiens, Harmonizome dataset GeneRIF Biological Term Annotations

Set type: biological term
Association: gene-biological term associations from literature-supported statements describing functions of genes
Measurement: association by literature curation

Genes (13):
- STAT3 (signal transducer and activator of transcription 3)
- MARCKS (myristoylated alanine rich protein kinase C substrate)
- NMT1 (N-myristoyltransferase 1)
- NKD2 (NKD inhibitor of Wnt signaling pathway 2)
- ABL1 (ABL proto-oncogene 1, non-receptor tyrosine kinase)
- ARF1 (ARF GTPase 1)
- GUCA2A (guanylate cyclase activator 2A)
- TAMALIN (trafficking regulator and scaffold protein tamalin)
- DVL1 (dishevelled segment polarity protein 1)
- DUSP15 (dual specificity phosphatase 15)
- FES (FES proto-oncogene, tyrosine kinase)
- NMT2 (N-myristoyltransferase 2)
- AKT1 (AKT serine/threonine kinase 1)
